X-linked severe combined immunodeficiency
Homo sapiens, DISEASES (Jensen lab), knowledge channel; confidence from 1 to 5

A severe combined immunodeficiency that is a X-linked SCID that has material basis in mutations in genes encoding common gamma chain proteins shared by the interleukin (IL-2,4,7,9,16 and21) receptors resulting in a non-functional gamma chain, defective interleukin signalling, minimal or ascent T- and NK cells and non-functional B-cells.

Identifier: DOID:0060013
Synonyms: gamma chain deficiency; IMD4; Immunodeficiency 4; SCIDX; SCID-X1; SCIDX1
Parent terms: is a X-linked recessive disease; is a severe combined immunodeficiency

Genes annotated directly (1):
- IL2RG (interleukin 2 receptor subunit gamma): confidence 5, MedlinePlus
